Organism: Rattus norvegicus
Source: Gene Ontology annotations
Aspect: biological process
Evidence codes: IBA biological aspect of ancestor; IEA electronic annotation; ISO sequence orthology; ISS sequence or structural similarity

Genes annotated directly (11):
- Agk (acylglycerol kinase): involved in, ISO
- Ndufa13 (NADH:ubiquinone oxidoreductase subunit A13): involved in, ISO
- Romo1 (reactive oxygen species modulator 1): involved in, IBA; IEA; ISO
- Timm10: involved in, IBA; IEA; ISO
- Timm10b: involved in, ISO
- Timm13: involved in, IBA; IEA
- Timm22: involved in, IEA; ISS; IBA; ISO
- Timm29: involved in, IEA; ISO
- Timm8a1: involved in, IEA; ISO
- Timm9: involved in, IEA; ISO
- Tomm70 (translocase of outer mitochondrial membrane 70): involved in, IBA

GO term: protein insertion into mitochondrial inner membrane
The processes mediating the insertion of proteins into the mitochondrial inner membrane. Mitochondrial inner membrane proteins can get inserted from the cytosol, by crossing the outer membrane and being guided by an inner membrane translocase complex into their final destination in the inner membrane. Some proteins present in the intermembrane space can get inserted into the inner mitochondrial membrane. Finally, some proteins are inserted into the inner membrane from the matrix side of the membrane.
Identifier: GO:0045039
Synonyms: mitochondrial inner membrane protein import; protein import into mitochondrial inner membrane; protein transport into mitochondrial inner membrane
Parent terms: is a inner mitochondrial membrane organization; is a mitochondrial protein import pathway
